KLF4 (KLF transcription factor 4) (part 6 of 6)
Homo sapiens, UniBind robust binding sites

Method: ChIP-seq peaks with a well-placed motif match, within 1000 bases of a transcription start site; from most of the collection's experiments

Genes with a site, most supported first, continued:
LOC124909425, CHST13, TXNRD3, CHCHD6, PLXNA1, AC112482.2, ENSG00000289641, ENSG00000290035, LINC01471, MIR6825, PODXL2, ENSG00000285600, ABTB1, MGLL, RNU2-37P, RUVBL1-AS1, EEFSEC, AL449214.1, AC112484.3, ENSG00000290242, RAB43, CNBP, LOC105374101, ENSG00000289351, ENSG00000206417,
H1-10, MBD4, IFT122, TMCC1-DT, ENSG00000228252, AC097105.1, GSTO3P, ATP2C1, ENSG00000250129, RYK, AC010207.1, EPHB1, SLC35G2, IL20RB, DZIP1L, ENSG00000286396, DBR1, CEP70, FAIM, PIK3CB, RBP1, NMNAT3, AC110716.2, SPSB4, AC117383.1,
RNF7, ENSG00000285558, ENSG00000279147, TFDP2, RNU6-1294P, XRN1, ATR, PLS1, AC107021.2, PLSCR1, ZIC1, TM4SF1-AS1, TM4SF4, ENSG00000289086, TSC22D2, SERP1, EIF2A, ENSG00000244668, ENSG00000244265, ENSG00000239941, MBNL1, MBNL1-AS1, ENSG00000290079, DHX36, GMPS,
VEPH1, SHOX2, RSRC1, GFM1, LXN, RARRES1, LOC100287290, SCHIP1, IFT80, SMC4, KPNA4, KRT8P12, PPM1L, ENSG00000260572, NMD3, SPTSSB, SLITRK3, LINC01322, AC026353.1, AC007849.1, ACTRT3, AC078802.1, MYNN, LRRC31, SEC62,
FHL1P1, CLDN11, ENSG00000285218, AC026316.2, LOC102724479, NLGN1, AC104640.1, ENSG00000288895, LINC00501, ZMAT3, GNB4, RPL29P34, USP13, RNU6-486P, DNAJC19, SOX2-OT, AC125613.1, PSMG3P2, ENSG00000241098, RPL7L1P8, RNA5SP151, MCF2L2, ABCC5-AS1, DVL3, ABCF3,
VWA5B2, FAM131A, THPO, ENSG00000289500, EPHB3, AC107294.3, MAP3K13, SENP2, ETV5, ENSG00000197099, RFC4, AC112907.1, MCF2L2P1, LINC02043, RTP1, LPP-AS2, CLDN1, IL1RAP, GMNC, FGF12, FGF12-AS2, ATP13A4, ENSG00000229155, LINC02028, LOC102724877,
ENSG00000225742, CPN2, ATP13A3, ENSG00000233058, ENSG00000231770, AC046143.2, MIR3137, XXYLT1-AS2, RN7SL36P, ENSG00000229325, PPP1R2, AC069213.1, ENSG00000224614, LINC00885, ENSG00000289219, PCYT1A, DYNLT2B, TM4SF19-AS1, ENSG00000272741, RN7SL434P, FBXO45, WDR53, PAK2, NCBP2, NCBP2AS2,
PIGZ, MELTF, BDH1, RPL36P7, RUBCN, LMLN, ZNF732, ABCA11P, ATP5ME, MYL5, PCGF3, TMEM175, GAK, CTBP1-AS, CTBP1-DT, MAEA, FGFR3, NSD2, NICOL1, POLN, HAUS3, ENSG00000290263, MIR4800, MXD4, AL645924.1,
RNF4, TNIP2, NOP14, GRK4, HTT-AS, RGS12, TMEM128, ENSG00000289032, STX18, STX18-AS1, MSX1, EVC, ENSG00000289414, JAKMIP1, C4orf50, JAKMIP1-DT, MAN2B2, MRFAP1, ENSG00000284847, MRFAP1L1, BLOC1S4, CFAP184, ENSG00000245468, LOC389199, ABLIM2,
ENSG00000290015, TRMT44, GPR78, CPZ, FAM86KP, LOC105369250, RNA5SP155, ENSG00000250613, HS3ST1, ENSG00000287778, NKX3-2, ENSG00000246095, CC2D2A, BST1, FGFBP2, NCAPG, DCAF16, LCORL, PACRGL, DHX15, SOD3, CCDC149, ENSG00000242640, AC024132.1, LINC02261,
ARAP2, PGM2, ENSG00000249649, AC098680.2, TLR1, LIAS, RPL9, PDS5A, AC105389.1, ENSG00000249745, SLC30A9, GUF1, GNPDA2, GABRB1, COMMD8, LOC107986277, CORIN-AS1, NIPAL1, OCIAD1, LRRC66, SGCB, SPATA18, USP46, USP46-DT, AC104066.4,
ERVMER34-1, RASL11B, FIP1L1, ENSG00000282278, LNX1-AS2, SRD5A3, ENSG00000288695, CLOCK, ENSG00000272969, PDCL2, NMU, CRACD, AASDH, ENSG00000269921, SRP72, ENSG00000289393, AC069307.1, POLR2B, NOA1, ENSG00000205682, ENSG00000289308, CENPC, TMPRSS11F, FTLP10, RUFY3,
LOC107986208, ADAMTS3, COX18, RASSF6, ENSG00000250339, CXCL3, MTHFD2L, AC093677.2, AREG, RCHY1, THAP6, NAAA, SDAD1, SCARB2, FAM47E, STBD1, ENSG00000289515, SOWAHB, SEPTIN11, ENSG00000289586, CNOT6L, LOC101928893, BMP2K, PAQR3, ENSG00000249307,
PRDM8-AS1, LIN54, PLAC8, GPAT3, NKX6-1, ARHGAP24, MAPK10, PTPN13, HSD17B11, RNU6-1298P, TIGD2, LOC105377329, AC105445.1, CCSER1, ENSG00000249152, ATOH1, BMPR1B, ENSG00000249599, EIF4E, MIR3684, MTTP, TRMT10A, DDIT4L, DDIT4L-AS1, ENSG00000286124,
SLC39A8, NFKB1, AF213884.3, MANBA, RNU7-151P, SLC9B1, SLC9B2, ENSG00000248740, CXXC4-AS1, CXXC4, AC096577.1, AC004053.1, ARHGEF38, ENSG00000250522, NPNT, TBCK, AIMP1, DKK2, OSTC, RNU6-431P, SEC24B, SEC24B-AS1, PLA2G12A, PITX2, FAM241A,
ENSG00000243280, ALPK1, NEUROG2, NEUROG2-AS1, ZGRF1, LARP7, ANK2-AS1, ENSG00000248716, UGT8, SNHG8, SNORA24, PRSS12, USP53, ENSG00000178636, ARLN, ENSG00000250183, LTV1P1, PRDM5, CCNA2, BBS7, BBS7-DT, LOC124900774, SPRY1, TUBAP10, FAT4,
HSPA4L, ENSG00000289243, SCLT1, C4orf33, SERF1AP1, ENSG00000250195, ENSG00000145391, MAML3, SMARCA5, ENSG00000245112, ANAPC10, ABCE1, ENSG00000285713, SMAD1, ZNF827, SLC10A7, ENSG00000288998, LRBA, ENSG00000250350, FHIP1A, GATB, AC107074.1, AC079340.1, AC093599.1, TLR2,
SFRP2, DCHS2, FGA, ENSG00000250910, MAP9, LOC105377503, ENSG00000287226, TMEM144, ETFDH, C4orf46, TMA16, MARCHF1, FAM218A, TMEM192, MSMO1, CPE, AC097487.1, DDX60, PALLD, AC080188.1, NEK1, CLCN3, HPF1, ENSG00000229204, ENSG00000289508,
GALNT7, GALNT7-DT, HAND2-AS1, ENSG00000289179, MIR4276, GLRA3, SPATA4, SPCS3, SPCS3-AS1, ENSG00000289149, NEIL3, DCTD, CLDN22, LINC02363, ENSG00000286256, LINC01093, ENSG00000248517, ENSG00000279460, HELT, SLC25A4, TLR3, LRRC14B, SDHA, CCDC127, ENSG00000286001,
EXOC3, ENSG00000221990, ZDHHC11, AC112176.1, AC025183.3, IRX4, ENSG00000249116, IRX4-DT, AC025187.1, AC010451.3, LINC02236, ADCY2, MTRR, FASTKD3, LOC100419318, ENSG00000248537, ENSG00000279698, CCT5, ATPSCKMT, CMBL, LINC02213, ENSG00000279450, ENSG00000250576, DNAH5, TRIO,
OTULIN, OTULIN-DT, FBXL7, RETREG1, MYO10, PURPL, C5orf22, DROSHA, MIR4279, ZFR, SUB1, NPR3, ADAMTS12, RAI14, AC025754.1, TTC23L, TTC23L-AS1, CAPSL, CAPSL-DT, SKP2, LMBRD2, NADK2, WDR70, ENSG00000248216, EGFLAM,
EGFLAM-AS4, ENSG00000249071, OSMR, RICTOR, ENSG00000289196, PTGER4, ENSG00000289540, PRKAA1, ENSG00000288911, PLCXD3, OXCT1, ENSG00000248668, CCDC152, AC008875.3, ANXA2R, ANXA2R-AS1, AC025171.4, ENSG00000177738, HMGCS1, C5orf34, AC114956.1, PAIP1, AC008808.2, ISL1, ISL1-DT,
PELO, ITGA1, MOCS2, MOCS2-DT, ARL15, ENSG00000288957, ENSG00000249069, SNX18, LOC124900976, ENSG00000240535, GZMOP, GPX8, MIR5687, ACTBL2, LOC101928505, PDE4D, NDUFB4P2, DEPDC1B, ENSG00000287434, ELOVL7, GNL3LP1, SMIM15, ENSG00000251279, LINC02057, ZSWIM6,
ENSG00000288936, RN7SKP157, DIMT1, IPO11, RNF180, SHISAL2B, TRIM23, TRAPPC13, SHLD3, SREK1, AC025442.1, ENSG00000249057, AK6, RAD17, TAF9, MARVELD2, PTCD2, LINC02056, TNPO1, ENSG00000249085, FCHO2, ENSG00000272081, TMEM171, TMEM174, ENSG00000249293,
LINC02122, ENSG00000288883, ENC1, NSA2, GFM2, LOC124900209, HMGCR, AC008897.2, F2R, ENSG00000225407, ZBED3, ZBED3-AS1, PDE8B, WDR41, LHFPL2, ARSB, LOC124901013, TENT2, CMYA5, LINC01455, FAM151B, FAM151B-DT, MSH3, DHFR, SSBP2,
LOC124901020, XRCC4, TMEM167A, TMEM161B, TMEM161B-DT, ENSG00000245526, ENSG00000289008, MEF2C, MEF2C-AS1, ADGRV1, ARRDC3-AS1, AC026408.1, ARB2A, ARB2A-DT, SLF1, KIAA0825, AC025766.1, MCTP1, GPR150, ENSG00000251348, ENSG00000250362, ELL2, AC104123.1, AC099509.2, ERAP1,
ERAP2, ENSG00000227836, RIOK2, AC008883.3, ST8SIA4, ENSG00000289912, SLCO4C1, PAM, AC010406.1, NUDT12, FBXL17, ENSG00000286503, ENSG00000272523, ENSG00000289260, FER, RACK1P1, TSLP, CAMK4, ENSG00000224032, SNORA13, EPB41L4A-DT, SRP19, DCP2, YTHDC2, CCDC112,
LOC105379130, ENSG00000271918, SEMA6A, SEMA6A-AS2, DTWD2, HSD17B4, ENSG00000248853, LOX, SNX2, CEP120, CSNK1G3, ENSG00000288766, GRAMD2B, MARCHF3, PRRC1, CCDC192, SLC12A2, SLC12A2-DT, ISOC1, ADAMTS19, CHSY3, ENSG00000249312, LYRM7, CSF2, P4HA2,
IRF1, KIF3A, CCNI2, SHROOM1, ZCCHC10, ENSG00000287054, ENSG00000279691, LOC105379178, VDAC1, AC008608.2, SKP1, LINC01843, CAMLG, PITX1-AS1, NEUROG1, SLC25A48-AS1, SLC25A48, IL9, ENSG00000164616, VTRNA2-1, Vault-3, ENSG00000277859, SMAD5, ENSG00000274934, ENSG00000275646,
ENSG00000277524, SPOCK1, KLHL3, AC106791.2, PKD2L2, ENSG00000250159, KDM3B, EGR1, ENSG00000289267, ETF1, ENSG00000289155, SIL1, PSD2-AS1, NRG2, PURA, LOC124900193, CYSTM1, PFDN1, AC008438.2, ANKHD1, ANKHD1-DT, ANKHD1-EIF4EBP3, SRA1, APBB3, SLC35A4,
MIR6831, RPL36P11, CD14, VTRNA1-1, ENSG00000292256, RELL2, HDAC3, FCHSD1, AC005753.1, AC005753.3, PCDH1, DELE1, PCDH12, FGF1, NR3C1, ENSG00000279130, LARS1, RBM27, RBM27-POU4F3, TCERG1, STK32A, ENSG00000250343, ENSG00000287630, SCGB3A2, SPINK5,
SPINK6, SPINK7, FBXO38, ENSG00000247199, AC116312.1, CDX1, CAMK2A, ENSG00000254333, NDST1, SYNPO, RBM22, DCTN4, ZNF300, ZNF300P1, TNIP1, ENSG00000289970, ANXA6, AC008641.1, AC011374.1, RNA5SP198, LINC01470, LINC01861, HAND1, FAXDC2, CYFIP2,
RNU6-390P, SOX30, C5orf52, CLINT1, AC025437.4, AC025437.5, EBF1, LINC02202, ENSG00000279204, RNF145, AC134043.2, LINC01932, UBLCP1, ENSG00000288764, AC008703.1, TTC1, FABP6, ZBED8, SLU7, LINC02159, MAT2B, ENSG00000253978, WWC1, SPDL1, DOCK2,
INSYN2B, ENSG00000253858, RANBP17, ENSG00000275038, NPM1, FBXW11, ENSG00000288799, DUSP1, ERGIC1, RPL26L1, RPL26L1-AS1, ATP6V0E1, RNA5SP200, STC2, LINC01411, SFXN1, CPLX2, CEP192P1, ENSG00000289731, ENSG00000290935, AC138956.2, RNF44, RN7SL684P, GPRIN1, UIMC1,
PFN3, DBN1, ENSG00000248996, FAM193B, ENSG00000272459, TMED9, B4GALT7, AC139795.2, HNRNPAB, ENSG00000289390, PHYKPL, ZFP2, GRM6, ZNF879, ENSG00000253520, MAML1, SQSTM1, MAPK9-DT, LOC102725231, ENSG00000250749, LINC00847, HEIH, LINC01962, ENSG00000250222, ENSG00000250900,
AC008443.9, RACK1, SNORD95, AL357054.4, AL357054.3, AL033381.3, FOXQ1, GMDS, GMDS-DT, SERPINB1, LOC124906551, SERPINB6, AL031963.1, LINC02525, SLC22A23, ENSG00000270504, FAM50B, AL138831.2, ENSG00000288904, ECI2, AL136309.4, ECI2-DT, RNA5SP202, ENSG00000260239, AL034376.2,
CDYL, CDYL-AS1, FARS2-AS1, AL136307.1, ENSG00000238221, SSR1, BMP6, BLOC1S5, BLOC1S5-TXNDC5, EEF1E1, LOC105374910, ENSG00000265818, RNU6ATAC21P, TFAP2A, AL138885.2, GCNT2, RPL21P63, TMEM14C, MAK, GCM2, ENSG00000235051, SMIM13, AL139807.1, NEDD9, ENSG00000290062,
ADTRP, AL022724.2, RANBP9, ENSG00000286277, ENSG00000271888, JARID2, JARID2-AS1, DTNBP1, GMPR, ENSG00000229931, ENSG00000289863, ENSG00000286631, RBM24, ENSG00000287559, KIF13A, NHLRC1, TPMT, ID4, LNC-LBCS, SOX4, DCDC2, KIAA0319, GMNN, RIPOR2, ENSG00000224447,
ENSG00000234816, H2BC3, H2AC7, H2BC7, ENSG00000282988, H2BC8, H2AC8, H3C6, BTN3A2, HCG11, ABT1, ZNF322, LINC00240, ENSG00000287966, H4C9, ENSG00000290032, LINC01012, H4C11, H2BC15, H2AC15, ZNF165, AL121944.1, ZKSCAN8, NKAPL, ZSCAN26,
ENSG00000276302, ENSG00000286819, Z98745.2, TUBB, FLOT1, ENSG00000272273, KIFC1, IP6K3, LINC01016, ENSG00000288879, MIR6835, RPS10, RPS10-NUDT3, ILRUN-AS1, FANCE, TEAD3, ENSG00000288747, LHFPL5, SRPK1, BRPF3, ENSG00000246982, PNPLA1, KCTD20, PXT1, MIR3925,
CDKN1A, DINOL, FGD2, MIR4462, GLO1, KIF6, DAAM2-AS1, TUBBP9, AL359475.1, UNC5CL, TREML2, LINC01276, MDFI, TFEB, TOMM6, USP49, ATP6V0CP3, TBCC, PEX6, PTK7, DNPH1, DLK2, YIPF3, MRPS18A, VEGFA,
AL136131.3, LINC01512, MYMX, DRC5, AARS2, ENSG00000237530, RUNX2, ENPP5, ADGRF1, ENSG00000216813, ENSG00000164393, ADGRF4, MCM3, PAQR8, ENSG00000216775, LOC730101, CILK1, RPL31P28, HMGCLL1, KIAA1586, PRIM2, PHF3, ADGRB3, ENSG00000230910, FAM135A,
FAM135A-AS1, SDHAF4, B3GAT2, LINC00472, OGFRL1, KHDC1, KHDC1-AS1, ENSG00000243501, DDX43, OOEP, CGAS, MTO1, COL12A1, COX7A2, MYO6, PHIP, AL356776.2, HMGN3, HMGN3-AS1, TENT5A, LINC01526, TPBG, ENSG00000286875, CEP162, ENSG00000219604,
TBX18-AS1, TBX18, LINC02535, ENSG00000213204, CFAP206, SLC35A1, ORC3, RARS2, ENSG00000280277, UBE2J1, MDN1, CASP8AP2, ENSG00000226455, BACH2, ENSG00000260271, MAP3K7, ENSG00000220908, EPHA7, ENSG00000289081, NDUFAF4, FAXC, PNISR, ENSG00000228506, USP45, TSTD3P,
ASCC3, ENSG00000260000, LIN28B, LIN28B-AS1, ENSG00000290011, PREP, ENSG00000286084, U4, RTN4IP1, QRSL1, MIR587, CD24, MTRES1, BEND3, PDSS2, NR2E1, AFG1L, SMPD2, PPIL6, FIG4, AK9, CDK19, GTF3C6, RPF2, SLC60A2,
SLC60A2-DT, REV3L, TRAF3IP2-AS1, Z97989.1, CCN6, Z99289.2, ENSG00000288916, LINC02541, HDAC2, HS3ST5, TSPYL1, TRAPPC3L, CALHM5, CALHM4, NUS1, ENSG00000289372, MCM9, AL137009.1, MAN1A1, AL078600.1, TBC1D32, RNU6-1286P, HSF2, SERINC1, PKIB,
ENSG00000279114, SMPDL3A, RNF217, RNF217-AS1, TPD52L1, HINT3, KIAA0408, ARHGAP18, EPB41L2, ENSG00000280155, VNN3P, VNN2, RBM11P1, ENSG00000223586, LINC01010, ENSG00000290029, MYB, AHI1, AHI1-DT, MTFR2, IFNGR1, OLIG3, ENSG00000230533, ENSG00000220412, TNFAIP3,
ENSG00000237499, PERP, REPS1, LINC01625, ENSG00000234147, ENSG00000236822, ADGRG6, HIVEP2, ENSG00000232618, AIG1, ENSG00000229017, FUCA2, UTRN, EPM2A, AL023806.1, SHPRH, RAB32, AL138916.1, STXBP5, STXBP5-AS1, SASH1, PPIL4, GINM1, LATS1, LOC645967,
LRP11-AS1, LRP11, PLEKHG1, AL450344.3, SYNE1, RNA5SP224, RPL31P29, ENSG00000218757, TMEM242, ENSG00000271040, SNX9, SERAC1, GTF2H5, SRP72P2, SNORA29, IGF2R, LOC112267969, MAP3K4, MAP3K4-AS1, DKFZp451B082, AL031121.3, AL133538.1, SFT2D1, LOC100289495, RNASET2,
CEP43, Z94721.1, ENSG00000272980, Z94721.3, ENSG00000291286, ENSG00000287594, ENSG00000146521, AL009178.3, AL606970.1, ENSG00000226445, BX322234.2, AL009176.1, LOC101929614, AL596442.2, PSMB1, TBP, LOC105375118, LOC116435278, PDGFA, DNAAF5, PRKAR1B, GET4, ADAP1, COX19, CYP2W1,
AC073957.1, GPR146, AC073957.2, ENSG00000224079, UNCX, INTS1, MAFK, TMEM184A, PSMG3, PSMG3-AS1, MIR4648, IQCE, SDK1, RADIL, RNF216P1, WIPI2, LINC02983, ENSG00000273084, AIMP2, PMS2, AC004895.1, GRID2IP, ZDHHC4, ZNF316, ZNF12,
ENSG00000290835, MIR3683, ENSG00000229970, ENSG00000244239, VWDE, DGKB, LINC02587, SOSTDC1, BZW2, TSPAN13, SP8, DNAH11, NUP42, SNORD65C, PALS2, ENSG00000289053, NFE2L3, HOXA4, ENSG00000278020, TAX1BP1, TAX1BP1-AS1, TRIL, LOC128966558, SCRN1, ENSG00000227014,
PLEKHA8, ENSG00000283618, MTURN, LOC105375216, NOD1, GARS1, ENSG00000196295, ENSG00000250424, AQP1, AVL9, LSM5, RN7SL505P, BMPER, NPSR1, DPY19L1, MIR1200, EPDR1, TRGV9, YAE1-DT, YAE1, RALA, AC004837.4, ENSG00000188185, LINC01449, INHBA-AS1,
ENSG00000290065, C7orf25, AC005537.1, HECW1, MRPS24, GCK, DDX56, ZMIZ2, H2AZ2, H2AZ2-DT, CCM2, RAMP3, ENSG00000289251, LINC03211, TNS3, SUN3, AC020743.2, DDC, ENSG00000288798, EGFR, ENSG00000280890, LANCL2, ENSG00000223475, MRPS17, NIPSNAP2,
CCT6A, CHCHD2, ENSG00000287699, ZNF736, ERV3-1, ENSG00000237026, CCT6P1, LINC03006, CCT6A2P, RABGEF1P1, TMEM248, ENSG00000291153, PMS2P4, POM121, AC211476.2, BCL7B, CLDN4, LIMK1, EIF4H, CLIP2, GTF2IRD1, GTF2I, RCC1L, PMS2P3, SNORA14A,
SRRM3, GSAP, ENSG00000273341, MAGI2, CACNA2D1, SEMA3E, SEMA3A, DMTF1, DMTF1-AS1, ENSG00000278236, TMEM243, CROT, DBF4, SLC25A40, STEAP4, CFAP69, ENSG00000289836, ENSG00000105793, ENSG00000280440, MTERF1, LOC112267986, GATAD1, PEX1, RBM48, SAMD9,
GNG11, COL1A2, SGCE, PEG10, PON3, ENSG00000290101, MIR591, ENSG00000231764, TAC1, MIR5692A1, MIR5692C2, LMTK2, AC093799.1, NPTX2, ENSG00000288889, TRRAP, MIR3609, SMURF1, PTCD1, CPSF4, ZNF789, CYP3A5, CYP3A43, AZGP1, ZKSCAN1,
ZNF3, GAL3ST4, STAG3, GPC2, ENSG00000289690, ENSG00000289691, AC092849.2, AGFG2, ACTL6B, EPHB4, MIR4653, FIS1, LNCPRESS1, CUX1, AC005096.1, PRKRIP1, ALKBH4, LRWD1, PMPCB, DNAJC2, PSMC2, SLC26A5, LHFPL3, ENSG00000270764, SRPK2,
PUS7, RINT1, EFCAB10, SYPL1, CCDC71L, AC004917.1, BCAP29, AC004839.2, ENSG00000225935, DLD, LAMB1, DNAJB9, THAP5, ENSG00000226965, IMMP2L, DOCK4, ZNF277, TMEM168, LOC107986837, FOXP2, MDFIC, CAV2, ST7-OT4, ST7-AS1, ENSG00000273571,
ENSG00000273596, ENSG00000288635, LSM8, ANKRD7, ENSG00000233272, AASS, ENSG00000234418, FEZF1-AS1, IQUB, ENSG00000289345, LOC101928254, ZNF800, GCC1, METTL2B, GARIN1B, OPN1SW, CCDC136, SMKR1, ZC3HC1, KLHDC10, TMEM209, SSMEM1, CPA5, MEST, CHCHD3,
BPGM, ENSG00000230101, CYREN, ENSG00000290805, RNU6-1154P, AC091736.1, FAM180A, MTPN, PTN, CREB3L2, SVOPL, TMEM213, UBN2, KLRG2, SLC37A3, MKRN1, NDUFB2-AS1, BRAF, OR9A4, CASP2, ENSG00000231840, TCAF1, ENSG00000290816, CUL1, EZH2,
RNY1, GHET1, ZNF786, LOC155060, AC073314.1, ZNF777, ZNF767P, KRABD3, ATP6V0E2, ATP6V0E2-AS1, ZNF775, GIMAP7, TMEM176A, AOC1, CDK5, AC010973.2, FASTK, TMUB1, AGAP3, GBX1, SMARCD3, AC005486.1, NUB1, CRYGN, ENSG00000290095,
AC006348.1, DPP6, INSIG1, INSIG1-DT, CNPY1, AC008060.2, MNX1, ENSG00000243479, AC004975.2, DNAJB6, AC007269.1, ENSG00000288985, ERICH1, MIR3674, MIR596, LOC105377779, ARHGEF10, MCPH1, MCPH1-DT, AGPAT5, ENSG00000249898, DEFB1, LINC02950, CLDN23, MFHAS1,
ENSG00000253887, TNKS, MSRA, ENSG00000260093, AC034111.2, AC079200.1, ENSG00000249316, MTMR9, AF131216.4, FAM167A-AS1, FAM167A, ENSG00000269954, NEIL2, FDFT1, AC069185.1, FAM86B1, AC145124.1, TRMT9B, C8orf48, ZDHHC2, AP006248.4, MTUS1-DT, PCM1, AC025062.3, CSGALNACT1,
INTS10, GFRA2, DMTN, BMP1, SORBS3, AC037459.3, PDLIM2, EGR3, AC105046.2, CHILL1, TNFRSF10C, TNFRSF10D, CHMP7, R3HCC1, ENSG00000254002, NEFM, AC107373.3, DOCK5, ENSG00000287185, AC011726.3, PNMA2, TRIM35, CLU, PBK, LOC100130612,
SCARA5, ZNF395, INTS9, HMBOX1, ENSG00000259196, AC108449.2, KIF13B, LINC00589, MIR3148, SARAF, AC044849.1, NRG1, LOC128092250, POFUT3, UNC5D, LOC124902062, ZNF703, ENSG00000253181, BRF2, BAG4, LSM1, NSD3, AC087623.2, LETM2, AC087623.3,
FGFR1, AC069120.1, ENSG00000253135, ENSG00000271938, ENSG00000289603, POLB, ENSG00000254131, ENSG00000253186, ENSG00000253707, LOC105375814, AC120036.4, SPIDR, ENSG00000287959, MCM4, PRKDC, UBE2V2, ENSG00000289275, LOC101929268, AC022915.3, CLXN, AC064807.3, RB1CC1, ENSG00000288818, RGS20, ENSG00000244159,
TCEA1, MRPL15, XKR4, LYN, AC018607.1, MOS, AC013644.1, BPNT2, FAM110B, UBXN2B, RAB2A, ENSG00000251396, AC068389.3, AC068389.1, AC068389.2, YTHDF3, ENSG00000270673, MTFR1, RRS1, RRS1-DT, ENSG00000285655, MCMDC2, ARFGEF1, ARFGEF1-DT, PREX2,
C8orf34, ENSG00000254557, SLCO5A1, SLCO5A1-AS1, RPS18P11, TRAM1, LACTB2-AS1, LACTB2, XKR9, ENSG00000285579, EYA1, AC009446.1, KCNB2, ENSG00000253784, TERF1, ELOC, AC087627.1, PI15, ENSG00000270866, LINC01109, PKIA, HEY1, LINC01607, LOC124902076, ENSG00000276418,
AC009812.1, ENSG00000289242, ENSG00000253677, ENSG00000290914, IMPA1, CHMP4C, SNX16, LINC02235, AC011773.1, CA13, ENSG00000258256, CA1, ENSG00000254380, WWP1, RMDN1, CPNE3, AF121898.1, RIPK2, PARAIL, RNA5SP273, LOC124906712, NECAB1, C8orf88, SLC26A7, RUNX1T1,
GEM, FSBP, VIRMA, VIRMA-DT, ENSG00000261437, CCNE2, AC068189.1, CFAP418, CFAP418-AS1, MTERF3, PTDSS1, MTDH, AP002982.2, POP1, RIDA, RNU6-914P, AP003467.1, OSR2, AC016877.3, POLR2K, ENSG00000253666, AP000424.2, ENSG00000253395, AP001330.1, NACA4P,
NCALD, UBR5, ODF1, RPL5P24, ENSG00000288945, AC012564.1, ZFPM2, LOC105375709, CSMD3, AC055788.1, AC064802.1, TRPS1, UTP23, MED30, DSCC1, MTBP, MRPL13, SNTB1, HAS2-AS1, HAS2, SACK1A, FBXO32, FAM91A1, ENSG00000250727, MTSS1,
NSMCE2, WASHC5, ENSG00000253111, LOC105375750, LRATD2, CCAT2, CASC8, LOC105375754, LINC02912, GSDMC, ENSG00000253507, EFR3A, OC90, ENSG00000258417, KCNQ3, PHF20L1, ST3GAL1, ENSG00000261220, ENSG00000289050, KHDRBS3, COL22A1, AC107375.1, ENSG00000280326, AGO2, ENSG00000280303,
ENSG00000254197, JRK, SLURP1, LYPD2, ENSG00000253196, SLURP2, LYNX1, LYNX1-SLURP2, ZFP41, ENSG00000264668, TOP1MT, RHPN1, RHPN1-AS1, MAFA, GFUS, SCRIB, NRBP2, CYC1, HSF1, BOP1, DGAT1, SLC39A4, TMEM276-ZFTRAF1, FOXH1, PPP1R16A,
GPT, SLC33A2, RECQL4, LRRC14, ZNF517, COMMD5, ZNF16, ZNF252P-AS1, ZNF252P, C8orf33, DOCK8, AL158832.1, LOC124902108, SMARCA2, VLDLR, VLDLR-AS1, PUM3, ENSG00000289552, AL359095.1, PLPP6, ECM1P1, INSL4, CD274, RANBP6, GLDC,
DMAC1, PTPRD, PTPRD-DT, ENSG00000214121, AL162386.2, LOC105375977, ENSG00000237137, CDCA4P1, ZDHHC21, TTC39B, RNU6-319P, ADAMTSL1, DENND4C, RPS6, ENSG00000231909, AL591222.1, HACD4, MTAP, ENSG00000264545, CDKN2A, ELAVL2, TUSC1, IFT74, PLAA, RIGI,
NDUFB6, B4GALT1, B4GALT1-AS1, AQP3, UBE2R2-AS1, DCAF12, UBAP1, NUDT2, KIF24, DCTN3, ENSG00000257198, ENSG00000290768, DNAJB5, DNAJB5-DT, ENSG00000279489, VCP, ATP8B5P, CIMIP2B, LOC101926948, TPM2, GBA2, RGP1, MSMP, AL133410.1, NPR2,
HINT2, TMEM8B, FAM221B, ENSG00000285645, HRCT1, RECK, GLIPR2, CLTA, GRHPR, TOMM5, ENSG00000256966, EXOSC3, ENSG00000180071, ENSG00000204860, ADGRF5P1, PABIR1, FXN, ENSG00000285130, CFAP95, CFAP95-DT, CEMIP2, TMC1, AL137018.1, C9orf40, ENSG00000203321,
NMRK1, OSTF1, PCSK5, RFK, ENSG00000277320, GNAQ, CEP78, ENSG00000289440, RASEF, AL499602.1, FRMD3-AS1, FRMD3, NTRK2, NAA35, GOLM1, GAS1RR, CTSL, ENSG00000276535, NXNL2, MIR4289, CKS2, BX470209.2, DIRAS2, AL162585.1, LINC02957,
ENSG00000229694, LOC105379829, AL158071.4, ENSG00000290644, IARS1, ASPN, IPPK, FGD3, LOC101927993, NINJ1, PTPDC1, ZNF169, LINC02603, FBP1, AOPEP, AL157936.1, MIR23B, MIR3074, MIR27B, MIR24-1, ENSG00000158169, AL161729.4, AL133477.2, HABP4, CTSV,
CCDC180, TDRD7, AL512590.3, NANS, MSANTD3, RNF20, PGAP4, SMC2, NIPSNAP3A, AL359182.1, CT70, SLC44A1, ENSG00000289227, FKTN, FKTN-AS1, ENSG00000234323, CTNNAL1, MIR32, EPB41L4B, ECPAS, GNG10, SHOC1, RNU6-1013P, UGCG, ENSG00000259953,
HSPE1P28, PTBP3, KIAA1958, ENSG00000230185, ENSG00000250068, SNX30, SNX30-DT, ENSG00000271631, ZFP37, FKBP15, SLC31A1, PRPF4, CDC26, TNFSF15, DELEC1, PAPPA, ENSG00000233516, BRINP1, PSMD5, TRAF1, GSN-AS1, GGTA1, DAB2IP, TTLL11, RBM18,
MRRF, RC3H2, ZBTB6, STRBP, DENND1A, NR6A1, OLFML2A, WDR38, ENSG00000289285, GOLGA1, HSPA5, HSPA5-DT, MAPKAP1, AL356309.2, ZBTB43, RALGPS1, PTRH1, SH2D3C, MIR3960, MIR2861, CDK9, MIR4672, AK1, ST6GALNAC6, ST6GALNAC6-1,
PIP5KL1, DPM2, EEIG1, SLC25A25, NAIF1, AL360268.1, LCN2, CIZ1, MIR199B, MIR3154, MIR219A2HG, ODF2, GLE1, PKN3, ZDHHC12, ENSG00000223478, ZER1, ENDOG, SPOUT1, NUP188, DOLK, SH3GLB2, DOLPP1, AL592211.2, CRAT,
TOR1A, NCS1, HMCN2, FUBP3, EXOSC2, ENSG00000285287, ENSG00000288841, POMT1, UCK1, PRRT1B, TTF1, CFAP77, GTF3C4, DDX31, MED22, RPL7A, SURF4, STKLD1, REXO4, CACFD1, SLC2A6, AC002101.1, SARDH, WDR5, ENSG00000273249,
LINC02247, MIR4669, ENSG00000204011, OLFM1, LOC102723971, UBAC1, NACC2, CCDC187, DKFZP434A062, CARD9, ENSG00000289701, INPP5E, C9orf163, MIR4673, DIPK1B, SNORA17B, LCN10, CCDC183, ENSG00000272679, LCN12, ENTPD2, SAPCD2, UAP1L1, DPP7, MIR3621,
LRRC26, SSNA1, ANAPC2, TMEM203, NDOR1, RNF224, NELFB, ENTPD8, NSMF, PNPLA7, DPH7, ARRDC1, ENSG00000283411, EHMT1, ARRDC1-AS1, CACNA1B, MT-TV, MT-RNR2, MT-ND2, MT-ND1, MT-TL1, MT-TI, MT-TQ, MT-TM, MT-ND4,
MT-TR, MT-TH, MT-TS2, MT-TL2, MT-ND4L, MT-ND5, MT-TT, MT-TP, GTPBP6, PPP2R3B, AL732314.6, SLC25A6, PRKX, STS, PUDP, MIR4767, WWC3, ENSG00000282840, OFD1, TRAPPC2, GPM6B, PIR, CTPS2, CDKL5, BCLAF3,
RPS6KA3, MBTPS2, CYTH1P1, KLHL15, ENSG00000233243, IL1RAPL1, GK, ENSG00000233928, AL591378.1, PRRG1, ENSG00000250349, SYTL5, SRPX, LINC03053, BCOR, ATP6AP2, CXorf38, DDX3X, MAOA, ZNF674-AS1, ZNF674, ENSG00000213997, RNU6-1189P, NDUFB11, RBM10,
UBA1, USP11, ARAF, ENSG00000289890, ZNF630, AC244636.3, EBP, ENSG00000286268, AC231533.1, GLOD5, SLC35A2, CCDC120, PRAF2, ENSG00000289245, ENSG00000279422, USP27X-DT, USP27X, CLCN5, NUDT11, MAGED1, KANTR, AL591212.1, KDM5C, SMC1A, RIBC1,
HUWE1, FAM120C, GNL3L, VCF2, UBQLN2, ZXDB, MSN, OPHN1, EDA, ENSG00000235382, GDPD2, DLG3, NONO, TAF1, INGX, RTL5, RPS4X, JPX, ENSG00000274430, ENSG00000276784, DDX3P2, ZDHHC15, PBDC1, MAGT1, RPS6KA6,
POF1B, DIAPH2, RN7SL74P, CSTF2, XKRX, CENPI, TIMM8A, ARMCX1, ZMAT1, FAM199X, MORC4, PRPS1, TSC22D3, NCBP2L, LOC101928335, RTL9, CHRDL1, PAK3, LHFPL1, ENSG00000241743, ENSG00000288595, PLS3-AS1, DOCK11, IL13RA1, PGRMC1,
SLC25A43, SLC25A5, SLC25A5-AS1, UBE2A, SEPTIN6, ENSG00000279601, RPL39, LOC107985694, RNF113A, NDUFA1, RHOXF1P1, LAMP2, CUL4B, MCTS1, THOC2, MEMO1P4, SMARCA1, BCORL1, ELF4, AIFM1, AL139234.1, ENOX2, ARHGAP36, LINC01201, STK26,
RAP2C, RAP2C-AS1, GPC4, CCDC160, PABIR3, PABIR2, MOSPD1, RNU6-616P, SMIM10L2B, ENSG00000284994, ZNF449, ZNF75D, SMIM10L2A, SLC9A6, HTATSF1, VGLL1, ATP11C, MIR508, L29074.1, FMR1, FMR1-AS1, ENSG00000274086, IDS, EOLA1, ENSG00000241489,
TMEM185A, EOLA2, EOLA2-DT, MAMLD1, MTM1, CD99L2, HMGB3, TREX2, HAUS7, ENSG00000260081, CCNQ, DUSP9, ABCD1, BCAP31, SRPK3, HCFC1, TMEM187, TKTL1, FLNA, AC245140.2, TAFAZZIN, GDI1, UBL4A, IKBKG, G6PD,
FUNDC2, VBP1, ZFY, LINC00278, GPR143YP, RBMY2JP, ENSG00000239893, ENSG00000114374, ZNF839P1, TXLNGY, BCORP1
